Organism: Homo sapiens
Source: Gene Ontology annotations
Aspect: molecular function
Evidence codes: EXP inferred from experiment; IEA electronic annotation; TAS traceable author statement

Genes annotated directly (1):
- A4GALT (alpha 1,4-galactosyltransferase (P1PK blood group)): enables, EXP PMID:10748143; TAS; IEA

GO term: lactosylceramide 4-alpha-galactosyltransferase activity
Catalysis of the reaction: beta-D-galactosyl-(1,4)-D-glucosylceramide + UDP-galactose = alpha-D-galactosyl-(1,4)-beta-D-galactosyl-(1,4)-D-glucosylceramide + UDP.
Identifier: GO:0050512
Synonyms: lactosylceramide 4-a-galactosyltransferase activity
Parent terms: is a UDP-galactosyltransferase activity
